# combined T cell and B cell immunodeficiency

Organism: Homo sapiens
Source: DISEASES (Jensen lab), knowledge channel; confidence from 1 to 5

A primary immunodeficiency disease characterized by impaired T cell-mediated immunity and impaired B cell mediated humoral immunity.

Genes annotated directly: confidence 5, MedlinePlus (5):
MAGT1, PGM3, PIK3CD, PIK3R1, PNP

Identifier: DOID:628
Synonyms: CIDX; combined T and B cell immunodeficiency; congenital combined immunodeficiency; IMD6; immunodeficiency 6; XCID
Parent terms: is a X-linked monogenic disease; is a combined immunodeficiency
Child terms with annotated genes: X-linked immunodeficiency with magnesium defect, Epstein-Barr virus infection, and neoplasia (1); immunodeficiency 14 (2); immunodeficiency 23 (1); purine nucleoside phosphorylase deficiency (1)
